Organism: Homo sapiens
Source: Gene Ontology annotations
Aspect: biological process
Evidence codes: IDA direct assay

Genes annotated directly (1):
- ABCE1 (ATP binding cassette subfamily E member 1): involved in, IDA PMID:7539425

GO term: negative regulation of endoribonuclease activity
Any process that decreases the rate, frequency or extent of the catalysis of the hydrolysis of ester linkages within ribonucleic acid by creating internal breaks.
Identifier: GO:0060702
Parent terms: is a negative regulation of catalytic activity; is a regulation of endoribonuclease activity
